Organism: Homo sapiens
Source: Harmonizome dataset KEGG Pathways
Set type: pathway
Association: protein-pathway associations from curated pathways
Measurement: association by literature curation

Genes (21):
- ACAT1 (acetyl-CoA acetyltransferase 1)
- ACAT2 (acetyl-CoA acetyltransferase 2)
- ACOT11 (acyl-CoA thioesterase 11)
- ACYP1 (acylphosphatase 1)
- ACYP2 (acylphosphatase 2)
- DHRS1 (dehydrogenase/reductase 1)
- DHRS2 (dehydrogenase/reductase 2)
- DHRS3 (dehydrogenase/reductase 3)
- DHRS7 (dehydrogenase/reductase 7)
- DHRSX (dehydrogenase/reductase X-linked)
- ECHS1 (enoyl-CoA hydratase, short chain 1)
- EHHADH (enoyl-CoA hydratase and 3-hydroxyacyl CoA dehydrogenase)
- ESCO1 (establishment of sister chromatid cohesion N-acetyltransferase 1)
- ESCO2 (establishment of sister chromatid cohesion N-acetyltransferase 2)
- FN3K (fructosamine 3 kinase)
- GCDH (glutaryl-CoA dehydrogenase)
- HADHA (hydroxyacyl-CoA dehydrogenase trifunctional multienzyme complex subunit alpha)
- NAA80 (N-alpha-acetyltransferase 80, NatH catalytic subunit)
- PNPLA3 (patatin like domain 3, 1-acylglycerol-3-phosphate O-acyltransferase)
- SH3GLB1 (SH3 domain containing GRB2 like, endophilin B1)
- YOD1 (YOD1 deubiquitinase)

Set: benzoate degradation via coa ligation
